Organism: Homo sapiens
Source: DisGeNET, all sources
Class: Disease or Syndrome

Score 0.3 or more (8):
- MPZ (myelin protein zero)
- HOXD10 (homeobox D10)
- PMP22 (peripheral myelin protein 22)
- FIG4 (FIG4 phosphoinositide 5-phosphatase)
- MORC2 (MORC family CW-type zinc finger 2)
- TRPV4 (transient receptor potential cation channel subfamily V member 4)
- LRSAM1 (leucine rich repeat and sterile alpha motif containing 1)
- SLC25A46 (solute carrier family 25 member 46)

Score below 0.1, mostly text-mined (4):
LMX1A, MTMR2, SBF2, DFNA49

Disease: Charcot-Marie-Tooth Disease, Type Ib
UMLS: C0270912
